microRNA set: RP11-323N12.5
Species: Homo sapiens
Database: miEAA, NPInter mature

microRNAs (8):
- hsa-miR-141-3p
- hsa-miR-144-3p
- hsa-miR-181b-3p
- hsa-miR-188-3p
- hsa-miR-200a-5p
- hsa-miR-489-3p
- hsa-miR-494-3p
- hsa-miR-6866-3p
